Organism: Homo sapiens
Source: miEAA, NPInter mature

microRNAs (13):
- hsa-miR-376a-3p
- hsa-miR-362-5p
- hsa-miR-328-3p
- hsa-miR-365a-3p
- hsa-miR-9-5p
- hsa-miR-376b-3p
- hsa-miR-365b-3p
- hsa-miR-329-3p
- hsa-miR-93-3p
- hsa-miR-221-3p
- hsa-miR-532-3p
- hsa-miR-377-3p
- hsa-miR-376c-3p

microRNA set: NONHSAG054085
